Organism: Rattus norvegicus
Source: Rat Genome Database disease ontology annotations
Evidence codes: ISO sequence orthology

Genes annotated directly (1):
- Ccl2 (C-C motif chemokine ligand 2): ISO PMID:23369970

Further genes annotated to more specific terms (8):
Ace Cyp3a9 Fcgr3a Gstp1 Itpa Mbl2 Mdm2 Tp53

Disease: Febrile Neutropenia
Fever accompanied by a significant reduction in the number of NEUTROPHILS.
Identifier: DOID:9008313
Synonyms: Febrile Neutropenias
Parent terms: is a neutropenia
Child terms with annotated genes: Chemotherapy-Induced Febrile Neutropenia (8)
